protein/peptide distribution: abnormal (disodium 4,7-diphenyl-1,10-phenanthroline 4',4''-disulfonate)
Saccharomyces cerevisiae S288C, Saccharomyces Genome Database phenotype annotations

Parent terms: is a protein/peptide distribution: abnormal

Genes whose perturbation gives this phenotype (1):
- DUN1 (serine/threonine protein kinase DUN1): null, classical genetics, Dun1p kinase activity is required for the nuclear-to-cytoplasmic redistribution of Rnr2p in response PMID:26970775; null, classical genetics, Dun1p kinase activity is required for the nuclear-to-cytoplasmic redistribution of Rnr4p in response PMID:26970775; null, classical genetics, redistribution of Rnr2p from the nucleus to the cytoplasm is defective in response to iron limitatio PMID:26970775; 5 more
